Organism: Homo sapiens
Source: Harmonizome dataset Phosphosite Textmining Biological Term Annotations
Set type: biological term
Association: protein-biological term associations by occurrence of biological term in abstracts of publications describing phosphosite on protein
Measurement: association by text-mining

Genes (210):
GRIN1 ID3 MAPK8 PHB1 ELK1 NPM1 SMAD3 SMAD2 SMYD3 KAT5 SPEN SATB1 FOXO1 MEF2C LAT LEPR MTOR RUNX1 GTF2I MAP3K5 NR3C1 STAT1 MAPK3 NOS3 NCOA3
RB1 PDE5A MYOD1 CCR5 EEF1A1 IKBKB GLI2 JAK2 ADD1 PDLIM2 BACH1 EIF3F ID2 PRKAA1 AKT1 EIF4E MAP2K3 H1-1 SNCAIP CDK2 HELB NFE2L2 CDK9 ARHGDIA NR1I2
IRF7 IGF2BP1 CCNT1 CEBPB IRF8 RET RRM2 LY9 CD28 SNCA ADD3 PIMREG ATM AIRE LRATD1 STAMBP MYF5 CRTC2 SPI1 VDR SIK1 CAMK1 FOXA2 MAP2K6 TLR3
PPARA HNRNPA1 GATA4 H3C1 TCEAL1 CCDC50 PPARG RBL1 SOX9 FOS GSK3A MZF1 DROSHA CTNNB1 IFNAR1 MAP2K2 L1CAM SDC4 PRKCE EGFR RPS6KB1 STAP2 PGR AR PRKAA2
NCOR1 MAPKAPK5 EIF2S1 RELA LCP2 ACACA JUNB AHR KDR POU5F1 VASP THRB ZAP70 ABL1 ETV1 FOXO3 TSPY1 MAPK1 ZBED3 RYR2 TFCP2 CEBPE IFNAR2 OSBP PTK2
NCOA1 HSPB1 MAP3K3 REL RPS6KA1 MYB TAB1 WBP2 SP1 STAT5B HIF1A GLIS2 ATF1 RUNX3 IL6ST SRC PDX1 EWSR1 NR5A1 PAK1 LRP6 ESR1 NR4A2 TP53 MAPK9
CTBP1 NFATC4 PDE11A SREBF2 PRKD1 RBL2 MYC RARA JUN IRF3 H2AX HDAC5 POLR2A NFE2 APP TIRAP NFKBIA GAB2 SMAD7 ATF2 SLK ECT2 PRKCD TNK2 ARNT
LIFR LHX3 STAT6 BIRC5 EIF4G3 H3-3A WIPF1 NFAT5 MAP2K1 PTK2B GLO1 STAT5A MEF2D AXIN1 SMYD2 MYBL2 TBX2 HNF1A ETS1 GSK3B STAT3 MAPK14 MAZ EIF4G1 TP73
CSNK1E RPS6KA5 CREB1 ETS2 MAX STAT2 PRKDC CENPA RPS6 DPYSL2

Gene set: reporter
